Organism: Homo sapiens
Source: Enrichr library Orphanet Augmented 2021
Set type: genes associated with a disease
Resource: http://www.orphadata.org/

Genes (101):
- AGA (aspartylglucosaminidase)
- AIMP1 (aminoacyl tRNA synthetase complex interacting multifunctional protein 1)
- AK6 (adenylate kinase 6)
- ALG5 (ALG5 dolichyl-phosphate beta-glucosyltransferase)
- ARV1 (ARV1 fatty acid homeostasis modulator)
- ATG4A (autophagy related 4A cysteine peptidase)
- ATP5F1C (ATP synthase F1 subunit gamma)
- ATP5PB (ATP synthase peripheral stalk-membrane subunit b)
- ATP5PO (ATP synthase peripheral stalk subunit OSCP)
- ATRAID (all-trans retinoic acid induced differentiation factor)
- C1GALT1C1 (C1GALT1 specific chaperone 1)
- C2orf76 (chromosome 2 open reading frame 76)
- CHCHD1 (coiled-coil-helix-coiled-coil-helix domain containing 1)
- CIAO2A (cytosolic iron-sulfur assembly component 2A)
- COA6 (cytochrome c oxidase assembly factor 6)
- COMMD3 (COMM domain containing 3)
- COQ3 (coenzyme Q3, methyltransferase)
- COQ5 (coenzyme Q5, methyltransferase)
- CUTC (cutC copper transporter)
- DNAJC19 (DnaJ heat shock protein family (Hsp40) member C19)
- DNAJC25 (DnaJ heat shock protein family (Hsp40) member C25)
- DPM1 (dolichyl-phosphate mannosyltransferase subunit 1, catalytic)
- DPY30 (dpy-30 histone methyltransferase complex regulatory subunit)
- DRAM2 (DNA damage regulated autophagy modulator 2)
- EBAG9 (estrogen receptor binding site associated antigen 9)
- FASTKD3 (FASTK mitochondrial RNA regulator 3)
- FBXO4 (F-box protein 4)
- GLRX2 (glutaredoxin 2)
- GON7 (GON7 subunit of KEOPS complex)
- GPN3 (GPN-loop GTPase 3)
- IER3IP1 (immediate early response 3 interacting protein 1)
- INTS12 (integrator complex subunit 12)
- JAGN1 (jagunal vesicle mediated transporter 1)
- KGD4 (alpha-ketoglutarate dehydrogenase subunit 4)
- LACTB2 (lactamase beta 2)
- MAIP1 (matrix AAA peptidase interacting protein 1)
- MCEE (methylmalonyl-CoA epimerase)
- METTL18 (methyltransferase 18, RPL3 N3(tau)-histidine)
- METTL23 (methyltransferase 23, arginine)
- METTL5 (methyltransferase 5, N6-adenosine)
- MMADHC (metabolism of cobalamin associated D)
- MRPL1 (mitochondrial ribosomal protein L1)
- MRPL13 (mitochondrial ribosomal protein L13)
- MRPL16 (mitochondrial ribosomal protein L16)
- MRPL32 (mitochondrial ribosomal protein L32)
- MRPL33 (mitochondrial ribosomal protein L33)
- MRPL39 (mitochondrial ribosomal protein L39)
- MRPL40 (mitochondrial ribosomal protein L40)
- MRPL46 (mitochondrial ribosomal protein L46)
- MRPL58 (mitochondrial ribosomal protein L58)
- MRPS18C (mitochondrial ribosomal protein S18C)
- MRPS28 (mitochondrial ribosomal protein S28)
- MRPS31 (mitochondrial ribosomal protein S31)
- MRPS35 (mitochondrial ribosomal protein S35)
- MRPS9 (mitochondrial ribosomal protein S9)
- MTERF3 (mitochondrial transcription termination factor 3)
- MTRES1 (mitochondrial transcription rescue factor 1)
- NAA20 (N-alpha-acetyltransferase 20, NatB catalytic subunit)
- NDUFA12 (NADH:ubiquinone oxidoreductase subunit A12)
- NDUFAB1 (NADH:ubiquinone oxidoreductase subunit AB1)
- NDUFAF1 (NADH:ubiquinone oxidoreductase complex assembly factor 1)
- NDUFB3 (NADH:ubiquinone oxidoreductase subunit B3)
- NDUFV2 (NADH:ubiquinone oxidoreductase core subunit V2)
- NFU1 (NFU1 iron-sulfur cluster scaffold)
- NIF3L1 (NGG1 interacting factor 3 like 1)
- NOAZFP (nucleolar atypical zinc finger)
- OSTC (oligosaccharyltransferase complex non-catalytic subunit)
- OXSM (3-oxoacyl-ACP synthase, mitochondrial)
- PDSS2 (decaprenyl diphosphate synthase subunit 2)
- PEX3 (peroxisomal biogenesis factor 3)
- PLGRKT (plasminogen receptor with a C-terminal lysine)
- PMPCB (peptidase, mitochondrial processing subunit beta)
- POP5 (POP5 ribonuclease P/MRP subunit)
- PSMB1 (proteasome 20S subunit beta 1)
- PSMC2 (proteasome 26S subunit, ATPase 2)
- PUS3 (pseudouridine synthase 3)
- RBIS (ribosomal biogenesis factor)
- RDH14 (retinol dehydrogenase 14)
- RWDD3 (RWD domain containing 3)
- SDHB (succinate dehydrogenase complex iron sulfur subunit B)
- SDHD (succinate dehydrogenase complex subunit D)
- SELENOS (selenoprotein S)
- SF3B6 (splicing factor 3b subunit 6)
- SLC35B3 (solute carrier family 35 member B3)
- SMIM20 (small integral membrane protein 20)
- SMIM26 (small integral membrane protein 26)
- SUCLG1 (succinate-CoA ligase GDP/ADP-forming subunit alpha)
- TFB1M (transcription factor B1, mitochondrial)
- TFB2M (transcription factor B2, mitochondrial)
- TGDS (TDP-glucose 4,6-dehydratase)
- TIMM9 (translocase of inner mitochondrial membrane 9)
- TMEM126A (transmembrane protein 126A)
- TMEM126B (transmembrane protein 126B)
- TPRKB (TP53RK binding protein)
- TRIAP1 (TP53 regulated inhibitor of apoptosis 1)
- TRMT10C (tRNA methyltransferase 10C, mitochondrial RNase P subunit)
- TXNDC9 (thioredoxin domain containing 9)
- UCHL3 (ubiquitin C-terminal hydrolase L3)
- UNC50 (unc-50 inner nuclear membrane RNA binding protein)
- UQCC5 (ubiquinol-cytochrome c reductase complex assembly factor 5)
- VPS29 (VPS29 retromer complex component)

Gene list: Methylmalonic acidemia due to methylmalonyl-CoA epimerase deficiency ORPHA:308425
